# EMX1 (empty spiracles homeobox 1)

Organism: Homo sapiens
Source: ChEA3 tissue library, ovary
Content: genes co-expressed with the factor in samples of this tissue

Co-expressed genes (300):
PPP5D1P, FAM170B, RARRES2P7, RP5-1120P11.4, RP11-293D9.2, SPATA12, DSG1, TEKTL1, CNN2P10, CLDN20, FAM86MP, TRMT112P4, GOLGA2P10, CH17-140K24.8, ZNHIT1P1, LA16C-60G3.7, GDF10, RP11-382N13.6, RP11-413E6.2, SLC6A2, OR4A17P, RP11-629O4.1, GLRA4, KCNIP3, E2F3P2,
GAS2L1P2, PHYKPL, KRTAP13-1, PAQR3, AC007040.11, BGLAP, FAM47A, FKBP4P8, TRPV3, TP73, RP11-536C10.11, PLA2G2F, RPL12P42, LL22NC03-30E12.11, CNKSR1, LRRC3B, KLHL8, RAD17P2, NANOGP9, NHLRC1, IGHV3OR16-13, RP4-785G19.2, AF228730.13, DLK1, SLAMF8,
RSPO1, NBL1, AC004381.8, CTA-298G8.2, U82695.5, PHKA2, THAP12P6, ERVW-2, C14orf132, RP1-164L12.1, SLC39A4, SLC6A12, ZDHHC12, PPM1F, RP11-474N8.9, RIMS3, DPH7, ANK2, METTL21AP1, TRIM17, ACSBG1, GABRD, RP11-294O2.1, NPAS1, RP11-212F11.1,
OR10Q2P, ZBTB40, OR6K5P, ARL4AP1, DUS4L, FABP5P3, RNASE12, NCOA6, FKBP4P2, DNAJA3, CMIP, CIDEC, RPL29P30, NLGN3, KBTBD11-OT1, IGHV7-56, NUCLEOLINP1, RP11-373A6.1, RP4-580O19.2, IL2RA, OR3A5P, ASTL, TMEM130, PDZD8, BMPER,
CCDC12, TSPAN17, RP11-540D14.8, DACH2, TBC1D4, MAD2L1, NOTUM, TFAP2E, HCG4B, RAPSN, RPS7P1, PIK3R6, DNAI1, SALL4P5, RP1-69B13.2, KCNK10, ZBTB46, TCF7, PUS10, OR7E162P, SLC17A7, TEX10, RP11-290O12.1, CREB5, NLRP11,
EPB41L1, RP13-346H10.2, PRR5L, ARHGEF16, KATNBL1P6, CICP12, SLTM, MAP2K1, EPB41L5, RIN2, ZMYND8, ZNF3, MATCAP1, XAGE5, CICP13, IGF2BP1, UBE2V1P5, SLC25A34, CACNB1, PRDM14, HDHD5, GLI1, MTURN, ONECUT3, WASH5P,
FAM9C, VEGFA, LRRC73, TSPAN15, IRGM, AC019109.1, CSTF1, ZSWIM7, SLC1A5, ST8SIA1, ELOA3DP, ARHGAP21, MTND4P5, AC011530.4, TBC1D3B, PLEKHN1, WNT5A, ZNF865, LIAS, AC105342.1, DUSP8P1, SLC25A11, RASA4B, ZNF12, RSPO3,
RUMY1, PLCH2, ST18, KCNB2, NPAS2, NOVA2, SMG7, ZNF462, MTRF1LP1, SOX18, PLAGL1, ZNF793, RP11-807C20.2, ATP5F1CP1, RP4-559A3.7, TESMIN, RGS11, CYP2W1, WDR20, CBX3P1, C19orf67, TEKT5, RPS6KC1, KCNJ11, ZNF275,
ERMARD, RPL12P7, RP1-99E18.2, DNAJC14, ABO, RP11-665C16.9, PCP4, GIT2, CTNS, RBMX2P2, TKTL1, HSPB7, AGPAT2, IGHV7-81, L3MBTL1, SPECC1, HMGB1P39, DSCAML1, SIRT5, FABP6, NRXN1, NQO2, LRRC74B, PLEKHG2, MESTP4,
PGM5, RP11-1070B7.2, IAPP, TBX4, ANO9, ZBED8, PLAG1, EIF5AP3, CHRNB3, KRT42P, BTBD9, RP13-492C18.2, RP1-37E16.12, KRT18P25, B4GALNT1, ITFG2, YTHDF1P1, POM121C, PRELID3BP4, RP11-404O13.4, SEMA4C, SPOPL, SPOP, DIAPH2, PPP2R2B,
CTF2P, PPP1R13B, CSMD2, LRRC24, IQSEC1, PIN1, DUSP8P2, CTC-278L1.1, GPATCH8, OAZ3, PSMD10P3, ZNF20, TSPEAR, TLR9, RPL23AP35, HEMGN, EPN2, RP3-486I3.4, RPS26P54, RP11-646I6.3, GOLIM4, KDM2A, WWOX, CTD-2213F21.1, CHTF8P1,
NAB2, AQP3, PNISR, DEPDC4, KRT18P26, ZNF71, HLA-H, CEP350, PABPN1L, TBKBP1, SPRY4, C2CD3, RP11-457D20.2, NF1P11, RAD9B, SLC2A5, OR13C6P, ICE2P1, CHCHD2P8, PIEZO1P2, RP11-404K5.2, AC005105.2, RP11-428I12.1, DOC2GP, RP11-22C11.1
